Organism: Homo sapiens
Source: DSigDB
Evidence: ChEMBL activity

Targets (3):
- CYP2C19 (cytochrome P450 family 2 subfamily C member 19): AC50 158.49 nM; Potency 158.5 nM
- CYP2C9 (cytochrome P450 family 2 subfamily C member 9): AC50 1995.26 nM; Potency 1995.3 nM
- CYP2D6 (cytochrome P450 family 2 subfamily D member 6 (gene/pseudogene)): AC50 7943.28 nM; Potency 7943.3 nM

Compound: Oxotremorine
